# Pontoneocerebellar Hypoplasia

Organism: Homo sapiens
Source: Harmonizome dataset DisGeNET Gene-Disease Associations
Set type: disease
Association: gene-disease associations curated from genetic association studies
Measurement: genetic association by data aggregation from genome-wide association and other genetic association studies

Genes (26):
- TBC1D23 (TBC1 domain family member 23)
- TSEN54 (tRNA splicing endonuclease subunit 54)
- RBM7 (RNA binding motif protein 7)
- TOE1 (target of EGR1, exonuclease)
- VRK1 (VRK serine/threonine kinase 1)
- TRIP13 (thyroid hormone receptor interactor 13)
- ITPR1 (inositol 1,4,5-trisphosphate receptor type 1)
- KIF26B (kinesin family member 26B)
- AKT1 (AKT serine/threonine kinase 1)
- TSEN15 (tRNA splicing endonuclease subunit 15)
- RARS2 (arginyl-tRNA synthetase 2, mitochondrial)
- AMPD2 (adenosine monophosphate deaminase 2)
- ITGA2B (integrin subunit alpha 2b)
- SLC25A46 (solute carrier family 25 member 46)
- CASK (calcium/calmodulin dependent serine protein kinase)
- PALS2 (protein associated with LIN7 2, MAGUK p55 family member)
- PCLO (piccolo presynaptic cytomatrix protein)
- VLDLR (very low density lipoprotein receptor)
- EXOSC3 (exosome component 3)
- AIMP1 (aminoacyl tRNA synthetase complex interacting multifunctional protein 1)
- BRCA2 (BRCA2 DNA repair associated)
- EXOSC8 (exosome component 8)
- DKC1 (dyskerin pseudouridine synthase 1)
- TSEN34 (tRNA splicing endonuclease subunit 34)
- COASY (Coenzyme A synthase)
- CHMP1A (charged multivesicular body protein 1A)

Link: https://www.disgenet.org/browser/0/1/0/C1261175
